carboxylic acid transmembrane transporter activity (GO:0046943)
Drosophila melanogaster, FlyEnrichr library GO Molecular Function 2018

Set type: genes annotated to a Gene Ontology molecular function

Genes (41):
acs CG12531 CG12773 CG13248 CG13384 CG13743 CG13907 CG14196 CG1607 CG1628 CG16700 CG30394 CG32079 CG4991 CG5535 CG7255 CG7888 CG8028 CG8034 CG8051 CG8389 CG8468 CG8785 CG9582 ChT
Ctns gb hrm kcc mah Mct1 mnd Ncc69 NKCC out path polyph sbm Sln Targ VGAT
